Foxh1 (forkhead box H1)
Mus musculus, DoRothEA, low-confidence levels D and E

Confidence scale: A (highest, curated) to E (lowest, predicted from motifs or co-expression)

Confidence E, negative mode of regulation (1):
Ar

Confidence E, positive mode of regulation (514):
Hoxc5, Msh2, Syne2, Tmem132b, Nsun6, Stk36, Fam234b, Socs2, Ak4, Rdh10, Abcc10, Cdc123, Ercc4, Zkscan17, Homer3, Cdh18, Arhgap6, Ccdc3, Manea, Tead2, C1qtnf1, Hexb, Net1, Cdhr3, Irf8,
Nup37, Dkkl1, Sh2d4a, Dynlt1f, U2af1l4, Cav1, Actc1, Nwd2, Or13j1, Hectd3, Pygl, Mief1, Esam, Larp1b, Fam216a, Eno1, Cyp3a44, Ttf1, Pdpn, Gab3, Ngly1, Trim30a, Arhgef7, Atp2b2, Cdh17,
Cdkl3, Fabp5, Stfa2l1, Reg3g, Xylb, Gal3st2c, Gsc, Cc2d2a, Tiam2, Sycp2l, H2-T13, Spaca3, Omd, Nhsl2, Kctd10, Rgs8, Ncoa5, Or52r1c, Rap1gap, Fam81a, Mapk8ip2, Zfp628, Camk1, Ugt2a3, Cdh26,
Fgd3, Stfa1, Slc34a2, Paqr8, Hoxc4, Eif4h, Or2l13b, Or5k1, Bcorl1, Pglyrp4, Dynlt1b, Psenen, Gorasp1, Tsacc, Sct, Adgrv1, Ddx55, Urod, Csrp2, Rab42, Wbp1, Cracd, Uchl4, Mesp2, Draxin,
Nudt18, Spata3, 6430548M08Rik, Nxf2, Klf8, Tarbp2, Cald1, Mga, Far2, Vps13d, Tbc1d1, Csmd2, Slamf1, Arhgap28, Gcnt1, Mmp17, Mgat4c, Mthfd1l, Tmem123, S100a5, Edaradd, Magoh, Lep, Reg3a, Lnx1,
Lgals9, Slc35a1, Enox1, Bbs9, Zcchc12, Atf7ip, Rab7b, Uchl3, Cars2, Sirt2, Srpx, Ccdc71l, Ppip5k1, Cyp3a13, Ntm, Slc5a8, Frmpd2, Cenpm, Rbl2, Klhl3, Zc3h12b, Or4f7, Raver2, Fam199x, Timm17b,
Epb41l2, Or7a42, Kcne2, Cstdc6, Stfa3, Zcchc18, Atad5, Lgr6, Limch1, Or7a40, Hoxb9, Gdf5, Il1rapl1, Gpm6b, Eya3, Zfp11, Cep128, Nudt19, Add3, Reg3b, Cspp1, Tbc1d17, Pqbp1, Tcl1b1, Meioc,
Hdac9, Myom1, Ftcd, Ebf1, Pmepa1, Plp1, Psd2, Kdm3b, Mtcl2, Ddx18, Inmt, Egfl7, Anxa3, Mbtps1, Pde11a, Ppargc1a, Eno1b, Scaper, Frmd4b, Myo5a, Fndc3a, Bzw1, Ckap2, Cx3cl1, Dnm1,
Mfn1, Rbm46, Fgd6, Ptger3, Aqp6, Nup153, Vipr2, Faf1, Tcl1b2, Ppp2r3a, St3gal4, Kif1a, Lamc1, Ssrp1, Cd86, Ldaf1, Slc16a5, Tnfrsf11a, Nxf7, Tspan5, Tektip1, Mixl1, Entpd6, Trim12a, Dusp15,
Zc3h11a, Nfia, Sncaip, Adh1, Srsf6, Tyrp1, Dhdds, Kif18a, Arhgef10l, Gbp5, Alpk2, Ttc17, Mmp20, Stk31, Mtcl1, Mecom, Igsf23, Zhx3, Rad51ap2, Cdc42bpa, Acsf2, Ttc14, Zng1, Psmd11, Tbcd,
C5ar2, Usp47, Rbfox3, Tdrd1, Eif2b2, Zzef1, Ly6g5b, Erc1, Matcap1, Usp32, Phactr2, Eif4g3, Zfp78, Dnph1, Ilk, Ccdc187, Pate1, Isg20, Stra6, Cimap3, Maea, Pdilt, Ppp1r16b, St3gal5, Psmd2,
Rpn2, Abca6, Pkia, Cyp3a25, Tbc1d7, Defb41, Hps1, Psmd1, Elf3, Oma1, Txlnb, Mapkapk3, Rorc, Lsm7, Wdfy3, Prr15, Or5k1b, Or52h1, Kcnk5, Stfa2, Fam117a, Reg3d, Sbno1, Slc68a1, Trim5,
Flvcr2, Cimap1b, Btnl2, Gpn3, Spag9, Csta3, Cep63, H2-Q5, Napepld, Kndc1, Neto1, Defb23, Pak3, Piwil4, Or56a3b, Fgfr1op2, Insc, Akap12, Dnah9, Akt1s1, Ssu2, Inpp5d, Ralb, Nup210l, Sorbs2,
Cstdc4, Aen, Gstm7, Arhgap22, Parvb, Mpdz, Rara, Vezt, Ushbp1, Ambn, Tcl1b5, Nhlh2, Serpinb10, Pomc, Susd5, Fgd4, Spock1, Trim12c, Sh3pxd2a, Tmem231, Tmem70, Cxcr2, Tcl1b3, 2900026A02Rik, Nol6,
Cacnb2, Kcnj5, Tcl1b4, Tgm6, Dmc1, Tsc22d1, Patl1, Fosl2, Csta1, Faxc, Zg16, Nlrp5, Csta2, Prickle2, Sult1e1, Gpank1, Gal3st2b, Tbc1d22b, Shoc1, Aars2, Spidr, Figla, Cyth2, Mrtfa, Mkln1,
Dynlt1c, Slitrk4, Cemip2, Cxcr5, Caln1, Chl1, Il6st, Mrc2, Myadml2, Ube2b, Trim30d, Or7a38, Or9g4, Cyp2c55, Dnah17, Prima1, Mast4, Hoxc6, Eed, Bmal1, Sp5, Or2l13, Hdgf, Cyp3a11, Hrob,
Pabir2, Rchy1, Lrit3, Mettl9, Bmpr1b, Cops7b, Gsdma, Ccn2, Kera, Sox30, Mpp4, Nup188, Atp13a4, Naaa, Sun3, Tanc2, Nod2, Fbf1, Socs6, Wscd1, Kcne4, Galnt11, Tmem72, Cstdc5, Acsl3,
Osmr, Tmem18, Fgr, C3, Cacna2d4, Scn8a, Ube2j2, Cyp3a41b, Rtl5, Mpped1, Trim30c, Csnk2b, Or52r1b, Pcnx1, Mphosph9, Aldh1l1, Zfp112, Rprd1b, Mbnl3, Vps37a, Arhgef1, Baz2a, Cyp3a41a, Gpr35, Kdm1b,
Cct3, Zfp513, Dact1, Fam111a, Cyp3a57, Opa3, Krtap1-5, Dynlt1a, Pcp2, Sde2, Lbp, Ptpn21, Gsdmd, Or52r1, Cebpz, Ranbp17, Tmem239, Dlg4, Yju2, Hoxb7, Cyp3a16, Dcdc2a, Whrn, Ephb1, Sap130,
Rcan3, Aktip, Egfl6, Gal3st2, Esrrg, Prkag1, Ctcf, Rec8, Tnfsf13b, Spata22, Ppp1r21, Lgr4, Commd6, Nudt21, Lin37, Cavin3, Stx11, BC055324, Nsd2, Fcgr4, Kcne1, Uhmk1, Or56a3, Cer1, Or7a36,
Klhl20, Cyp3a59, Tbl1x, Fmn1, Hinfp, Shfl, Golga5, Ubr4, Prlh, Atp1a2, Ccdc82, Gadd45b, Taf9b, Cldn17
